microRNA set: Class B/2 (Secretin family receptors)
Species: Homo sapiens
Database: miEAA, miRPathDB Reactome mature

microRNAs (3):
- hsa-miR-212-3p
- hsa-miR-148a-3p
- hsa-miR-6816-3p
